Kinase: AKT3 (AKT serine/threonine kinase 3)
Species: Homo sapiens
Database: KEA3, Cheng.PPI library
Content: binding partners compiled by Cheng and colleagues

Interacting proteins (9):
TCL1A, PRKCZ, TTC3, PDPK1, PRKCD, TSC2, CDC37, NEDD4L, NEDD4
